# PIP2(18:0/16:1(9Z))

Organism: Homo sapiens
Source: Harmonizome dataset HMDB Metabolites of Enzymes
Set type: metabolite
Association: protein-metabolite associations by manual literature curation
Measurement: association by literature curation

Genes (80):
ATP8A1, TPTE2, PLCB1, PIGY, ASAP1, PIK3C3, PIGX, PITPNM1, PIK3CG, PLSCR3, PIGW, PIGQ, PIP4P2, PLCZ1, ATP8B3, PLSCR1, PIGB, PLCXD3, PIGH, PITPNM3, PLCB2, ATP11B, PTDSS1, PLCH2, ACAP1,
PIGC, ATP8A2, PIGU, PIK3CD, PLCB4, PLTP, ATP8B2, PLCXD1, CAVIN2, PIGM, ATP8B4, PITPNB, PLCH1, PLCD3, ATP10D, PIGT, PLCE1, ATP9A, PLCB3, PIGS, PITPNC1, PLCG1, ATP8B1, PITPNA, PITPNM2,
PLCG2, PIGO, ATP11A, PLEKHA8, PIGF, PLCXD2, PIGG, INPPL1, PIGZ, ATP11C, PIK3CB, PTDSS2, PLSCR4, PLSCR5, PIP4P1, PIGA, ATP10A, PLSCR2, PIK3CA, PLCD4, PIGV, PTEN, PIGN, ATP10B, PISD,
INPP5D, PREX1, PLA1A, PIGL, PLCD1

Link: http://www.hmdb.ca/metabolites/HMDB10060
